# silicosis

Organism: Danio rerio
Source: Alliance of Genome Resources disease annotations
Evidence codes: IEA electronic annotation

A pneumoconiosis that is an inflammation and scarring of the upper lobes of the lungs causing nodular lesions resulting from inhalation of silica, quartz or slate particles.

Associated genes (41):
- arpc2 (actin related protein 2/3 complex, subunit 2): marker via orthology, IEA based on Arpc2 (Rno)
- c3a.1 (complement C3a, tandem duplicate 1): implicated via orthology, IEA based on C3 (Hsa)
- c3a.2 (complement C3a, tandem duplicate 2): implicated via orthology, IEA based on C3 (Hsa)
- c3a.3 (complement C3a, tandem duplicate 3): implicated via orthology, IEA based on C3 (Hsa)
- c3a.4 (complement C3a, tandem duplicate 4): implicated via orthology, IEA based on C3 (Hsa)
- c3a.6 (complement C3a, tandem duplicate 6): implicated via orthology, IEA based on C3 (Hsa)
- c3b.1 (complement C3b, tandem duplicate 1): implicated via orthology, IEA based on C3 (Hsa)
- c3b.2 (complement C3b, tandem duplicate 2): implicated via orthology, IEA based on C3 (Hsa)
- ccl35.2 (chemokine (C-C motif) ligand 35, duplicate 2): marker via orthology, IEA based on Ccl7 (Rno)
- ccl38.1 (chemokine (C-C motif) ligand 38, duplicate 1): marker via orthology, IEA based on Ccl7 (Rno)
- ccl38.6 (chemokine (C-C motif) ligand 38, duplicate 6): marker via orthology, IEA based on Ccl7 (Rno)
- cd28 (CD28 molecule): marker via orthology, IEA based on CTLA4 (Hsa)
- cd36 (CD36 molecule (CD36 blood group)): implicated via orthology, IEA based on Cd36 (Rno)
- chia.1 (chitinase, acidic.1): implicated via orthology, IEA based on CHIT1 (Hsa)
- chia.2 (chitinase, acidic.2): marker via orthology, IEA based on Chia (Rno) | implicated via orthology, IEA based on CHIT1 (Hsa)
- chia.3 (chitinase, acidic.3): implicated via orthology, IEA based on CHIT1 (Hsa) | marker via orthology, IEA based on Chia (Rno)
- chia.4 (chitinase, acidic.4): implicated via orthology, IEA based on CHIT1 (Hsa) | marker via orthology, IEA based on Chia (Rno)
- chia.5 (chitinase, acidic.5): marker via orthology, IEA based on Chia (Rno) | implicated via orthology, IEA based on CHIT1 (Hsa)
- egr1 (early growth response 1): marker via orthology, IEA based on Egr1 (Rno)
- elna (elastin a): marker via orthology, IEA based on Eln (Rno)
- hmox1a (heme oxygenase 1a): marker via orthology, IEA based on HMOX1 (Hsa)
- hmox1b (heme oxygenase 1b): marker via orthology, IEA based on HMOX1 (Hsa)
- hnrnpa3 (heterogeneous nuclear ribonucleoprotein A3): marker via orthology, IEA based on Hnrnpa3 (Rno)
- ift88 (intraflagellar transport 88 homolog): marker via orthology, IEA based on Ift88 (Rno)
- il17a/f1 (interleukin 17a/f1): implicated via orthology, IEA based on IL17F (Hsa)
- il17a/f3 (interleukin 17a/f3): implicated via orthology, IEA based on IL17F (Hsa)
- il1fma (interleukin-1 family member A): implicated via orthology, IEA based on IL1RN (Hsa); IEA based on Il1rn (Rno)
- kif3a (kinesin family member 3A): marker via orthology, IEA based on KIF3A (Hsa)
- marco (macrophage receptor with collagenous structure): implicated via orthology, IEA based on Marco (Rno)
- mhc2d8.45b1 (major histocompatibility complex class II d8.45b1): implicated via orthology, IEA based on HLA-DQB1 (Hsa)
- mhc2dab (major histocompatibility complex class II DAB gene): implicated via orthology, IEA based on HLA-DQB1 (Hsa)
- mhc2dbb (major histocompatibility complex class II DBB gene): implicated via orthology, IEA based on HLA-DQB1 (Hsa)
- mhc2dcb (major histocompatibility complex class II DCB gene): implicated via orthology, IEA based on HLA-DQB1 (Hsa)
- mhc2dgb (major histocompatibility complex class II DGB gene): implicated via orthology, IEA based on HLA-DQB1 (Hsa)
- mmp13b (matrix metallopeptidase 13b): marker via orthology, IEA based on Mmp13 (Rno)
- prkcba (protein kinase C, beta a): implicated via orthology, IEA based on Prkcb (Rno)
- prkcbb (protein kinase C, beta b): implicated via orthology, IEA based on Prkcb (Rno)
- rtel1 (regulator of telomere elongation helicase 1): marker via orthology, IEA based on Rtel1 (Rno)
- tert (telomerase reverse transcriptase): marker via orthology, IEA based on Tert (Rno)
- tnfa (tumor necrosis factor a (TNF superfamily, member 2)): marker via orthology, IEA based on Tnf (Rno) | implicated via orthology, IEA based on TNF (Hsa)
- tnfb (tumor necrosis factor b (TNF superfamily, member 2)): implicated via orthology, IEA based on TNF (Hsa)

Identifier: DOID:10325
Synonyms: pneumoconiosis due to silicates; silica pneumoconiosis; silicoses; silicotic fibrosis of lung
Parent terms: is a pneumoconiosis
